ABNORMALITY OF METABOLISM/HOMEOSTASIS
Homo sapiens, Enrichr library ClinVar 2025

Set type: genes associated with a disease
Resource: https://www.ncbi.nlm.nih.gov/clinvar/

Genes (22):
TANGO2, MMACHC, GCDH, MMUT, GNPTAB, ASPA, NPC1, ZNF260, SGSH, AGXT, CFTR, DPAGT1, MOCS2, PEX5, PCCB, ETFDH, GAA, ASAH1, SMPD1, BCKDHB, MTHFR, ATP7B
